Set: Werner syndrome ORPHA:902
Species: Homo sapiens
Database: Enrichr library Orphanet Augmented 2021
Set type: genes associated with a disease
Resource: http://www.orphadata.org/

Genes (101):
ABCE1 AFG2A AHCTF1 ALG10 ALMS1 ANAPC1 AQR ASCC3 ATAD5 BCLAF1 BDP1 BTAF1 CASP8AP2 CCAR1 CEP128 CEP152 CEP192 CEP83 CTDSPL2 DCAF17 DHX15 DIS3 DNA2 FANCM FUBP1
G2E3 G3BP1 GTF3C3 HAUS6 HEATR1 ICE1 ICE2 INTS2 KIAA1586 KIF20B KNTC1 MAK16 MATR3 MDN1 MIB1 MTBP MTREX N4BP2 NAA15 NAA25 NCBP1 NOC3L NUP107 NUP153 NUP155
NUP160 NUP205 NUP54 PARG PDS5A PHF6 POLA1 PRKDC PRPF40A RAB3GAP2 RANBP2 RBM12B RFC1 RIF1 RTTN SASS6 SMARCA5 SMARCAD1 SMC2 SMC3 SMC5 SMC6 SRFBP1 TAF2 TASOR2
TCERG1 TGS1 TNPO1 TOPBP1 TPR U2SURP UBA6 UBR5 USP37 USP45 UTP20 VIRMA WAPL WDHD1 WDR36 WDR43 WDR75 WRN XPO1 XPO4 ZGRF1 ZMYM4 ZNF280C ZNF644 ZNF678
ZZZ3
